spinocerebellar ataxia 10
Rattus norvegicus, Alliance of Genome Resources disease annotations

An autosomal dominant cerebellar ataxia that is characterized by gait ataxia, upper-limb ataxia, dysarthria and dysphagia, has material basis in mutation in the ATXN10 gene.

Identifier: DOID:0050960
Synonyms: ATXN10-RELATED DISORDER; SCA10; spinocerebellar ataxia type 10
Parent terms: is a autosomal dominant cerebellar ataxia
Evidence codes: IEA electronic annotation

Associated genes (1):
- Atxn10 (ataxin 10): implicated via orthology, IEA based on ATXN10 (Hsa)
